histone deacetylase activity, hydrolytic mechanism
Rattus norvegicus, Gene Ontology annotations

Catalysis of the reaction: H2O + N6-acetyl-L-lysyl-[histone] = acetate + L-lysyl-[histone].

Identifier: GO:0141221
Synonyms: histone deacetylase activity, NAD-independent
Parent terms: is a histone deacetylase activity; is a hydrolase activity, acting on carbon-nitrogen (but not peptide) bonds, in linear amides
Child terms with annotated genes: histone H3K14 deacetylase activity, hydrolytic mechanism (1); histone H3K9 deacetylase activity, hydrolytic mechanism (2); histone H4K16 deacetylase activity, hydrolytic mechanism (2); histone H4K12 deacetylase activity, hydrolytic mechanism (1)
Aspect: molecular function
Evidence codes: IEA electronic annotation; ISO sequence orthology; ISS sequence or structural similarity

Genes annotated directly (5):
- Hdac11 (histone deacetylase 11): enables, IEA; ISO
- Hdac1l (histone deacetylase 1-like): enables, IEA
- Hdac2 (histone deacetylase 2): enables, IEA; ISO
- Hdac5 (histone deacetylase 5): enables, IEA
- Hdac9 (histone deacetylase 9): enables, ISO

Genes annotated directly: enables, IEA; ISS; ISO (5):
- Hdac1 (histone deacetylase 1)
- Hdac3 (histone deacetylase 3)
- Hdac4 (histone deacetylase 4)
- Hdac7 (histone deacetylase 7)
- Hdac8 (histone deacetylase 8)

Further genes annotated to more specific terms (2):
- Sirt1 (sirtuin 1)
- Sirt6 (sirtuin 6)
